# cranioectodermal dysplasia 2

Organism: Mus musculus
Source: Alliance of Genome Resources disease annotations
Evidence codes: IEA electronic annotation

A cranioectodermal dysplasia that has material basis in compound heterozygous mutation in the WDR35 gene on chromosome 2p24.

Associated genes (1):
- Wdr35 (WD repeat domain 35): implicated via orthology, IEA based on WDR35 (Hsa)

Identifier: DOID:0080804
Synonyms: CED2
Parent terms: is a cranioectodermal dysplasia
